# CDP-diacylglycerol-glycerol-3-phosphate 3-phosphatidyltransferase activity (GO:0008444)

Organism: Homo sapiens
Source: miEAA, GO Annotations indirect mature

microRNAs (1):
- hsa-miR-374b-5p
